Compound: ritanserin
Species: Homo sapiens
Database: DSigDB
Evidence: PubChem bioassay activity

Targets (30):
- TDP1 (tyrosyl-DNA phosphodiesterase 1): Potency 5.9569 uM; Potency 12.9953 uM; Potency 23.1093 uM
- UBE2N (ubiquitin conjugating enzyme E2 N)
- VDR (vitamin D receptor): Potency 79.4328 uM
- HTR7 (5-hydroxytryptamine receptor 7)
- NFKB1 (nuclear factor kappa B subunit 1): Potency 5.0119 uM
- GMNN (geminin DNA replication inhibitor): Potency 2.0596 uM
- MTOR (mechanistic target of rapamycin kinase): Potency 11.6681 uM
- HTR5A (5-hydroxytryptamine receptor 5A)
- HTR1A (5-hydroxytryptamine receptor 1A)
- DNMT1 (DNA methyltransferase 1)
- CBX1 (chromobox 1): Potency 44.6684 uM
- HTR1D (5-hydroxytryptamine receptor 1D)
- DRD3 (dopamine receptor D3)
- HTR2A (5-hydroxytryptamine receptor 2A)
- KCNH2 (potassium voltage-gated channel subfamily H member 2): Potency 0.0708 uM
- NPY2R (neuropeptide Y receptor Y2)
- APAF1 (apoptotic peptidase activating factor 1)
- DRD2 (dopamine receptor D2)
- MAP4K2 (mitogen-activated protein kinase kinase kinase kinase 2)
- NFE2L2 (NFE2 like bZIP transcription factor 2): Ratio Potency (uM) 12.8302 uM
- PTBP1 (polypyrimidine tract binding protein 1)
- HTR2C (5-hydroxytryptamine receptor 2C)
- NPY1R (neuropeptide Y receptor Y1)
- AR (androgen receptor): Potency 29.8493 uM
- HTR2B (5-hydroxytryptamine receptor 2B)
- CYP2D6 (cytochrome P450 family 2 subfamily D member 6 (gene/pseudogene)): Potency 10.0 uM
- MPHOSPH8 (M-phase phosphoprotein 8): Potency 28.1838 uM
- HTR6 (5-hydroxytryptamine receptor 6)
- ESR1 (estrogen receptor 1): ER Potency (uM) 23.7101 uM; Potency 29.8493 uM
- HTR1B (5-hydroxytryptamine receptor 1B)
